# PMC3669416-pone.0064838.s001.xls-mHTT-TP53 TP53

Organism: Homo sapiens
Source: Enrichr library Rummagene transcription factors
Set type: gene sets mined from supplementary tables of open-access papers
Resource: https://rummagene.com/

Genes (129):
- ABCA1 (ATP binding cassette subfamily A member 1)
- ABL1 (ABL proto-oncogene 1, non-receptor tyrosine kinase)
- ANXA1 (annexin A1)
- AR (androgen receptor)
- ASAP1 (ArfGAP with SH3 domain, ankyrin repeat and PH domain 1)
- ATF4 (activating transcription factor 4)
- ATM (ATM serine/threonine kinase)
- ATXN3 (ataxin 3)
- BAG2 (BAG cochaperone 2)
- BAZ1B (bromodomain adjacent to zinc finger domain 1B)
- BCL2 (BCL2 apoptosis regulator)
- BCL3 (BCL3 transcription coactivator)
- BRCA1 (BRCA1 DNA repair associated)
- CBX5 (chromobox 5)
- CCNC (cyclin C)
- CCNE1 (cyclin E1)
- CD40 (CD40 molecule)
- CDC16 (cell division cycle 16)
- CDKN1A (cyclin dependent kinase inhibitor 1A)
- CHD1L (chromodomain helicase DNA binding protein 1 like)
- CREBBP (CREB binding lysine acetyltransferase)
- CUL1 (cullin 1)
- CUX1 (cut like homeobox 1)
- DDX17 (DEAD-box helicase 17)
- DDX21 (DExD-box helicase 21)
- DEK (DEK proto-oncogene)
- DHX9 (DExH-box helicase 9)
- DVL1 (dishevelled segment polarity protein 1)
- DVL1P1 (dishevelled segment polarity protein 1 pseudogene 1)
- E2F4 (E2F transcription factor 4)
- EEF1A1 (eukaryotic translation elongation factor 1 alpha 1)
- EEF1A1P5 (eukaryotic translation elongation factor 1 alpha 1 pseudogene 5)
- EFCAB6 (EF-hand calcium binding domain 6)
- EHMT2 (euchromatic histone lysine methyltransferase 2)
- ESR1 (estrogen receptor 1)
- ETV6 (ETS variant transcription factor 6)
- EZH2 (enhancer of zeste 2 polycomb repressive complex 2 subunit)
- FKBP1A (FKBP prolyl isomerase 1A)
- FKBP1C (FKBP prolyl isomerase family member 1C)
- FOXO1 (forkhead box O1)
- FOXO4 (forkhead box O4)
- GBA1 (glucosylceramidase beta 1)
- GCM1 (GCM transcription factor 1)
- GIT1 (GIT ArfGAP 1)
- H2AX (H2A.X variant histone)
- HACL2 (2-hydroxyacyl-CoA lyase 2)
- HDAC1 (histone deacetylase 1)
- HDAC3 (histone deacetylase 3)
- HDAC4 (histone deacetylase 4)
- HDAC5 (histone deacetylase 5)
- HK2 (hexokinase 2)
- HMMR (hyaluronan mediated motility receptor)
- HNF4A (hepatocyte nuclear factor 4 alpha)
- HSP90AA1 (heat shock protein 90 alpha family class A member 1)
- HSP90AA4P (heat shock protein 90 alpha family class A member 4, pseudogene)
- HTRA2 (HtrA serine peptidase 2)
- ING1 (inhibitor of growth family member 1)
- KAT2A (lysine acetyltransferase 2A)
- KAT8 (lysine acetyltransferase 8)
- KDM5A (lysine demethylase 5A)
- KLF11 (KLF transcription factor 11)
- KMT2A (lysine methyltransferase 2A)
- KPNA2 (karyopherin subunit alpha 2)
- LRIF1 (ligand dependent nuclear receptor interacting factor 1)
- LRPPRC (leucine rich pentatricopeptide repeat containing)
- MDC1 (mediator of DNA damage checkpoint 1)
- MKNK1 (MAPK interacting serine/threonine kinase 1)
- MT-ATP8 (mitochondrially encoded ATP synthase 8)
- MYH9 (myosin heavy chain 9)
- NCOA1 (nuclear receptor coactivator 1)
- NCOA6 (nuclear receptor coactivator 6)
- NFE2L2 (NFE2 like bZIP transcription factor 2)
- NFKBIZ (NFKB inhibitor zeta)
- NONO (non-POU domain containing octamer binding)
- NOP53 (NOP53 ribosome biogenesis factor)
- NPM1 (nucleophosmin 1)
- NR1H4 (nuclear receptor subfamily 1 group H member 4)
- NR2E3 (nuclear receptor subfamily 2 group E member 3)
- NR5A1 (nuclear receptor subfamily 5 group A member 1)
- NUCLEOLIN (nucleolin multifunctional protein)
- NUDT21 (nudix hydrolase 21)
- PARP1 (poly(ADP-ribose) polymerase 1)
- PCK1 (phosphoenolpyruvate carboxykinase 1)
- PELP1 (proline, glutamate and leucine rich protein 1)
- PHB1 (prohibitin 1)
- PIAS3 (protein inhibitor of activated STAT 3)
- PKM (pyruvate kinase M1/2)
- PPARG (peroxisome proliferator activated receptor gamma)
- PPP1CA (protein phosphatase 1 catalytic subunit alpha)
- PRKCA (protein kinase C alpha)
- PRKDC (protein kinase, DNA-activated, catalytic subunit)
- PSMC3 (proteasome 26S subunit, ATPase 3)
- PTGS2 (prostaglandin-endoperoxide synthase 2)
- PTK2 (protein tyrosine kinase 2)
- RB1 (RB transcriptional corepressor 1)
- RELA (RELA proto-oncogene, NF-kB subunit)
- RHEB (Ras homolog, mTORC1 binding)
- RNF4 (ring finger protein 4)
- RPL5 (ribosomal protein L5)
- RPS8 (ribosomal protein S8)
- RUVBL2 (RuvB like AAA ATPase 2)
- SAT1 (spermidine/spermine N1-acetyltransferase 1)
- SERPINH1 (serpin family H member 1)
- SKIL (SKI like proto-oncogene)
- SMN1 (survival of motor neuron 1, telomeric)
- SMN2 (survival of motor neuron 2, centromeric)
- SP1 (Sp1 transcription factor)
- SREBF2 (sterol regulatory element binding transcription factor 2)
- SRRM2 (serine/arginine repetitive matrix 2)
- STAT1 (signal transducer and activator of transcription 1)
- STAT3 (signal transducer and activator of transcription 3)
- SUMO2 (small ubiquitin like modifier 2)
- SUMO3 (small ubiquitin like modifier 3)
- SUV39H1 (SUV39H1 histone lysine methyltransferase)
- TAF1 (TATA-box binding protein associated factor 1)
- TAF1L (TATA-box binding protein associated factor 1 like)
- TAF2 (TATA-box binding protein associated factor 2)
- TAF5L (TATA-box binding protein associated factor 5 like)
- TBP (TATA-box binding protein)
- TGS1 (trimethylguanosine synthase 1)
- TK1 (thymidine kinase 1)
- TRAF2 (TNF receptor associated factor 2)
- TRPV6 (transient receptor potential cation channel subfamily V member 6)
- TSC22D3 (TSC22 domain family member 3)
- UBC (ubiquitin C)
- WAS (WASP actin nucleation promoting factor)
- XRCC4 (X-ray repair cross complementing 4)
- XRCC5 (X-ray repair cross complementing 5)
- ZHX1 (zinc fingers and homeoboxes 1)

Study: PMC3669416
